Organism: Sus scrofa
Source: Gene Ontology annotations
Aspect: cellular component
Evidence codes: IBA biological aspect of ancestor; IEA electronic annotation

Genes annotated directly: is active in, IEA (9):
CHRNA1, CHRNA7, GABRA3, HSPA8, KCND2, LRRTM1, LRRTM2, SLC12A5, SLITRK3

Genes annotated directly: is active in, IBA (7):
- CHRNA10 (cholinergic receptor nicotinic alpha 10 subunit)
- CHRNB2 (cholinergic receptor nicotinic beta 2 subunit)
- CHRNG (cholinergic receptor nicotinic gamma subunit)
- GLRA1 (glycine receptor alpha 1)
- GLRA3 (glycine receptor alpha 3)
- LOC100512810 (acetylcholine receptor subunit epsilon)
- NLGN1 (neuroligin 1)

Genes annotated directly: is active in, IBA; IEA (4):
LOC100525376, CHRNB1, CHRND, GLRA2

Further genes annotated to more specific terms (82):
- SORCS3 (sortilin related VPS10 domain containing receptor 3)
- NOTCH1 (notch receptor 1)
- DAGLA (diacylglycerol lipase alpha)
- LIN7B (lin-7 homolog B, crumbs cell polarity complex component)
- GRIK2 (glutamate ionotropic receptor kainate type subunit 2)
- LRRC4C (leucine rich repeat containing 4C)
- TMEM240 (transmembrane protein 240)
- ADAM22 (ADAM metallopeptidase domain 22)
- GRIN2C (glutamate ionotropic receptor NMDA type subunit 2C)
- NTM (neurotrimin)
- GRID1 (glutamate ionotropic receptor delta type subunit 1)
- SLITRK5 (SLIT and NTRK like family member 5)
- ABHD17C (abhydrolase domain containing 17C, depalmitoylase)
- ANP32E (acidic nuclear phosphoprotein 32 family member E)
- GRIA1 (glutamate ionotropic receptor AMPA type subunit 1)
- NETO1 (neuropilin and tolloid like 1)
- GRIN3A (glutamate ionotropic receptor NMDA type subunit 3A)
- CLSTN3 (calsyntenin 3)
- LIN7A (lin-7 homolog A, crumbs cell polarity complex component)
- CRHR1 (corticotropin releasing hormone receptor 1)
- GRIA3 (glutamate ionotropic receptor AMPA type subunit 3)
- TMEM108 (transmembrane protein 108)
- LRFN5 (leucine rich repeat and fibronectin type III domain containing 5)
- MKLN1 (muskelin 1)
- LRRC4B (leucine rich repeat containing 4B)
- GSG1L (GSG1 like)
- CLSTN2 (calsyntenin 2)
- FGF22 (fibroblast growth factor 22)
- GRIK3 (glutamate ionotropic receptor kainate type subunit 3)
- ABHD17B (abhydrolase domain containing 17B, depalmitoylase)
- GRM5 (glutamate metabotropic receptor 5)
- VANGL2 (VANGL planar cell polarity protein 2)
- ABHD17A (abhydrolase domain containing 17A, depalmitoylase)
- IQSEC2 (IQ motif and Sec7 domain ArfGEF 2)
- NETO2 (neuropilin and tolloid like 2)
- PTPRO (protein tyrosine phosphatase receptor type O)
- GRIN2A (glutamate ionotropic receptor NMDA type subunit 2A)
- GRIN1 (glutamate ionotropic receptor NMDA type subunit 1)
- GRIN3B (glutamate ionotropic receptor NMDA type subunit 3B)
- GRIA4 (glutamate ionotropic receptor AMPA type subunit 4)
- CACNG4 (calcium voltage-gated channel auxiliary subunit gamma 4)
- CACNG8 (calcium voltage-gated channel auxiliary subunit gamma 8)
- GRM1 (glutamate metabotropic receptor 1)
- MPP2 (MAGUK p55 scaffold protein 2)
- SEMA4B (semaphorin 4B)
- ELFN1 (extracellular leucine rich repeat and fibronectin type III domain containing 1)
- ADGRB3 (adhesion G protein-coupled receptor B3)
- IQSEC1 (IQ motif and Sec7 domain ArfGEF 1)
- CACNG7 (calcium voltage-gated channel auxiliary subunit gamma 7)
- LINGO2 (leucine rich repeat and Ig domain containing 2)
- CACNG3 (calcium voltage-gated channel auxiliary subunit gamma 3)
- RGS7BP (regulator of G protein signaling 7 binding protein)
- SORCS2 (sortilin related VPS10 domain containing receptor 2)
- ADCY1 (adenylate cyclase 1)
- CACNA1C (calcium voltage-gated channel subunit alpha1 C)
- SHISA9 (shisa family member 9)
- GRIN2B (glutamate ionotropic receptor NMDA type subunit 2B)
- LIN7C (lin-7 homolog C, crumbs cell polarity complex component)
- ERBB4 (erb-b2 receptor tyrosine kinase 4)
- PLPPR4 (phospholipid phosphatase related 4)
- ELFN2 (extracellular leucine rich repeat and fibronectin type III domain containing 2)
- LRRC4 (leucine rich repeat containing 4)
- IQSEC3 (IQ motif and Sec7 domain ArfGEF 3)
- GRID2 (glutamate ionotropic receptor delta type subunit 2)
- DLG1 (discs large MAGUK scaffold protein 1)
- SYNDIG1 (synapse differentiation inducing 1)
- LRRTM3 (leucine rich repeat transmembrane neuronal 3)
- GRIN2D (glutamate ionotropic receptor NMDA type subunit 2D)
- LRFN1 (leucine rich repeat and fibronectin type III domain containing 1)
- DCC (DCC netrin 1 receptor)
- SEMA4C (semaphorin 4C)
- LRFN2 (leucine rich repeat and fibronectin type III domain containing 2)
- ROBO2 (roundabout guidance receptor 2)
- GPR158 (G protein-coupled receptor 158)
- ATP2B2 (ATPase plasma membrane Ca2+ transporting 2)
- CACNG2 (calcium voltage-gated channel auxiliary subunit gamma 2)
- IGSF21 (immunoglobin superfamily member 21)
- GRIK5 (glutamate ionotropic receptor kainate type subunit 5)
- CACNG5 (calcium voltage-gated channel auxiliary subunit gamma 5)
- SLITRK1 (SLIT and NTRK like family member 1)
- TRAPPC4 (trafficking protein particle complex subunit 4)
- RGS9 (regulator of G protein signaling 9)

GO term: postsynaptic specialization membrane
The membrane component of the postsynaptic specialization. This is the region of the postsynaptic membrane in which the population of neurotransmitter receptors involved in synaptic transmission are concentrated.
Identifier: GO:0099634
Parent terms: is a synaptic membrane; part of postsynaptic membrane; part of postsynaptic specialization
Child terms with annotated genes: postsynaptic density membrane (82); extrinsic component of postsynaptic specialization membrane (1); postsynaptic specialization membrane of symmetric synapse (1)
